TSPAN12 (Homo sapiens): relations recorded in curated interaction databases

TSPAN12 interacts with ADAM10 (IntAct) [PMID 19587294]; ADAM17 (IntAct) [PMID 19587294]; ANPEP (IntAct) [PMID 19587294]; CAV1 (IntAct) [PMID 19587294]; CD44 (IntAct) [PMID 19587294]; CDS2 (IntAct/BioGRID) [PMID 32296183]; CTXN3 (IntAct/BioGRID) [PMID 32296183]; CXCL16 (BioGRID) [PMID 32296183]; CYBC1 (IntAct/BioGRID) [PMID 32296183]; EGFR (IntAct) [PMID 19587294]; EMP3 (IntAct/BioGRID) [PMID 32296183]; EPHA2 (IntAct) [PMID 19587294]; FZD4 (IntAct) [PMID 19837033]; GPR25 (IntAct/BioGRID) [PMID 32296183]; GPR37L1 (IntAct/BioGRID) [PMID 32296183]; HNF1A (BIND) [PMID 14988562]; HNF4A (BIND) [PMID 14988562]; IGFBP5 (IntAct/BioGRID) [PMID 32296183]; ITGA3 (IntAct) [PMID 19587294]; ITGB1 (IntAct) [PMID 19587294]; LRP10 (IntAct) [PMID 19587294]; MARCHF2 (IntAct/BioGRID) [PMID 32296183]; MGST3 (IntAct/BioGRID) [PMID 32296183]; MMP14 (IntAct) [PMID 19587294]; NDP (IntAct) [PMID 19837033].
TSPAN12 interacts with NINJ2 (IntAct/BioGRID) [PMID 32296183]; PMP22 (IntAct/BioGRID) [PMID 32296183]; RFT1 (IntAct/BioGRID) [PMID 32296183]; RNF152 (IntAct/BioGRID) [PMID 32296183, 33602225]; STX8 (IntAct/BioGRID) [PMID 32296183]; TEX264 (IntAct/BioGRID) [PMID 32296183]; TFCP2 (IntAct/BioGRID) [PMID 25416956]; TFRC (IntAct) [PMID 19587294]; TMEM140 (IntAct/BioGRID) [PMID 32296183]; TMEM147 (IntAct/BioGRID) [PMID 32296183]; TMEM182 (IntAct/BioGRID) [PMID 32296183]; TMEM218 (IntAct/BioGRID) [PMID 32296183]; TMEM59 (IntAct) [PMID 19587294]; TNFRSF10B (IntAct) [PMID 19587294].
TSPAN12 is in a complex with FZD4 (CORUM) [PMID 19837033]; LRP5 (CORUM) [PMID 19837033]; NDP (CORUM) [PMID 19837033].